TG(16:0/20:5(5Z,8Z,11Z,14Z,17Z)/22:5(7Z,10Z,13Z,16Z,19Z))
Homo sapiens, Harmonizome dataset HMDB Metabolites of Enzymes

Link: http://www.hmdb.ca/metabolites/HMDB44582
Set type: metabolite
Association: protein-metabolite associations by manual literature curation
Measurement: association by literature curation

Genes (34):
- PNPLA3 (patatin like domain 3, 1-acylglycerol-3-phosphate O-acyltransferase)
- LIPF (lipase F, gastric type)
- CPT2 (carnitine palmitoyltransferase 2)
- MTTP (microsomal triglyceride transfer protein)
- CETP (cholesteryl ester transfer protein)
- PNLIPRP2 (pancreatic lipase related protein 2 (gene/pseudogene))
- P4HB (prolyl 4-hydroxylase subunit beta)
- MGLL (monoglyceride lipase)
- APOB (apolipoprotein B)
- MOGAT1 (monoacylglycerol O-acyltransferase 1)
- LIPA (lipase A, lysosomal acid type)
- PNLIP (pancreatic lipase)
- CPT1A (carnitine palmitoyltransferase 1A)
- DGAT1 (diacylglycerol O-acyltransferase 1)
- CES1 (carboxylesterase 1)
- LIPE (lipase E, hormone sensitive type)
- CD36 (CD36 molecule (CD36 blood group))
- APOA4 (apolipoprotein A4)
- PLB1 (phospholipase B1)
- APOC3 (apolipoprotein C3)
- APOA1 (apolipoprotein A1)
- CPT1B (carnitine palmitoyltransferase 1B)
- MOGAT3 (monoacylglycerol O-acyltransferase 3)
- LIPC (lipase C, hepatic type)
- PNPLA4 (patatin like domain 4, phospholipase and triacylglycerol lipase)
- MOGAT2 (monoacylglycerol O-acyltransferase 2)
- PNLIPRP1 (pancreatic lipase related protein 1)
- APOE (apolipoprotein E)
- CEL (carboxyl ester lipase)
- LIPG (lipase G, endothelial type)
- LPL (lipoprotein lipase)
- DGAT2 (diacylglycerol O-acyltransferase 2)
- SLC27A1 (solute carrier family 27 member 1)
- APOA5 (apolipoprotein A5)
